# negative regulation of D-glucose import across plasma membrane

Organism: Escherichia coli K-12
Source: Gene Ontology annotations
Aspect: biological process
Evidence codes: IEA electronic annotation; IMP mutant phenotype

Any process that stops, prevents, or reduces the frequency, rate or extent of the import of the hexose monosaccharide glucose into a cell.

Genes annotated directly (1):
- sgrT (PtsG glucose transporter inhibitor): acts upstream of or within, IMP PMID:18042713; IMP PMID:28289085 | involved in, IEA

Identifier: GO:0046325
Synonyms: down regulation of glucose import; down-regulation of glucose import; downregulation of glucose import; negative regulation of glucose import; negative regulation of glucose uptake
Parent terms: is a negative regulation of D-glucose transmembrane transport; is a regulation of D-glucose import across plasma membrane
Regulates: negatively regulates D-glucose import across plasma membrane
